GO term: protein-membrane adaptor activity
Species: Xenopus tropicalis
Database: Gene Ontology annotations
Description: The binding activity of a molecule that brings together a protein or a protein complex with a membrane, either via membrane lipid binding or by interacting with a membrane protein, to establish or maintain the localization of the protein, protein complex or organelle.
Identifier: GO:0043495
Synonyms: protein membrane adaptor; protein membrane adaptor activity
Parent terms: is a protein-macromolecule adaptor activity
Child terms with annotated genes: cytoskeleton-nuclear membrane anchor activity (1)
Aspect: molecular function
Evidence codes: IBA biological aspect of ancestor; IEA electronic annotation; ISS sequence or structural similarity

Genes annotated directly (3):
- LOC100496743 (vacuolar protein 8): enables, IEA
- rapsn (receptor associated protein of the synapse): enables, IEA
- lamtor1 (late endosomal/lysosomal adaptor, MAPK and MTOR activator 1): enables, ISS

Genes annotated directly: enables, IBA (19):
- acbd3 (acyl-CoA binding domain containing 3)
- alg14 (ALG14, UDP-N-acetylglucosaminyltransferase subunit)
- atg14 (autophagy related 14)
- atg16l1 (autophagy related 16 like 1)
- atg2a (autophagy related 2A)
- atg2b (autophagy related 2B)
- get1 (guided entry of tail-anchored proteins factor 1)
- nherf1 (NHERF family PDZ scaffold protein 1)
- nherf2 (NHERF family PDZ scaffold protein 2)
- nherf4 (NHERF family PDZ scaffold protein 4)
- pdzk1 (PDZ domain containing 1)
- sec16b (SEC16 homolog B, endoplasmic reticulum export factor)
- sun1 (Sad1 and UNC84 domain containing 1)
- sun2 (Sad1 and UNC84 domain containing 2)
- vapa (VAMP associated protein A)
- vapb (VAMP (vesicle-associated membrane protein)-associated protein B and C)
- vps41 (VPS41, HOPS complex subunit)
- vps8 (VPS8, CORVET complex subunit)
- XB5868338 (provisional ortholog of Sad1 and UNC84 domain containing 3)

Further genes annotated to more specific terms (1):
- akap6 (A-kinase anchoring protein 6)
